Organism: Homo sapiens
Source: GTRD 20.06
Method: at least one ChIP-seq meta-cluster of the factor in the promoter, -1000 to +100 bp from the transcription start site

Bound genes (33):
ENSG00000225173, MLLT3, MIR7-3, AL627171.1, RPS29, MALAT1, GARNL3, ARHGAP32, ENC1, GPRC5D-AS1, ENSG00000225760, ENSG00000213594, SPRTN, SRI, AGPS, HIKESHI, RAD1, MIR7-3HG, C5orf52, CETN3, RNA5SP60, NPAS4, CLPTM1, EXOC8, PEAK1,
AC025442.1, TNFSF9, SPDL1, ATP10B, RNU5A-1, HMG20A, SH3RF2, HMGCR

Factor: LMX1B (LIM homeobox transcription factor 1 beta)
